# response to interleukin-1

Organism: Canis lupus familiaris
Source: Gene Ontology annotations
Aspect: biological process
Evidence codes: IEA electronic annotation

Any process that results in a change in state or activity of a cell or an organism (in terms of movement, secretion, enzyme production, gene expression, etc.) as a result of an interleukin-1 stimulus.

Genes annotated directly: involved in, IEA (10):
- TLE5 (TLE family member 5, transcriptional modulator)
- SNCA (synuclein alpha)
- MYD88 (MYD88 innate immune signal transduction adaptor)
- SMPD1 (sphingomyelin phosphodiesterase 1)
- RELA (RELA proto-oncogene, NF-kB subunit)
- IRAK2 (interleukin 1 receptor associated kinase 2)
- TNFRSF11A (TNF receptor superfamily member 11a)
- IL1B (interleukin 1 beta)
- IRAK1 (interleukin 1 receptor associated kinase 1)
- CITED1 (Cbp/p300 interacting transactivator with Glu/Asp rich carboxy-terminal domain 1)

Further genes annotated to more specific terms (25):
ADAMTS12, ANKRD1, CACTIN, CXCL8, DAB2IP, EGR1, GBP1, HAS2, HIF1A, IKBKB, IL1R1, IL1RAP, MAPK13, MYLK3, NFKBIA, NKX3-1, NR1D1, PYCARD, RPS6KA5, SFRP1, ST18, TANK, TNIP2, TRAF6, USP10

Identifier: GO:0070555
Synonyms: response to IL-1
Parent terms: is a response to cytokine
Child terms with annotated genes: cellular response to interleukin-1 (30)
